GO term: polyketide biosynthetic process
Species: Aspergillus nidulans FGSC A4
Database: Gene Ontology annotations
Description: The chemical reactions and pathways resulting in the formation of polyketides, any of a diverse group of natural products synthesized via linear poly-beta-ketones, which are themselves formed by repetitive head-to-tail addition of acetyl (or substituted acetyl) units indirectly derived from acetate (or a substituted acetate) by a mechanism similar to that for fatty acid biosynthesis but without the intermediate reductive steps.
Identifier: GO:0030639
Synonyms: polyketide anabolism; polyketide biosynthesis; polyketide formation; polyketide synthesis
Parent terms: is a polyketide metabolic process; is a secondary metabolite biosynthetic process
Child terms with annotated genes: asperfuranone biosynthetic process (4); F-9775A biosynthetic process (2); F-9775B biosynthetic process (2)
Aspect: biological process
Evidence codes: IEA electronic annotation

Genes annotated directly: involved in, IEA (5):
afoG, ANIA_02035, ANIA_03273, ANIA_06791, ANIA_11191

Further genes annotated to more specific terms (5):
orsB afoF afoD afoC orsA
